Organism: Xenopus laevis
Source: Alliance of Genome Resources disease annotations
Evidence codes: IEA electronic annotation

Associated genes (4):
- cdh23.L (cadherin-related 23 L homeolog): implicated via orthology, IEA based on CDH23 (Hsa)
- cdh23.S (cadherin-related 23 S homeolog): implicated via orthology, IEA based on CDH23 (Hsa)
- pcdh15.L (protocadherin-related 15 L homeolog): implicated via orthology, IEA based on PCDH15 (Hsa)
- pcdh15.S (protocadherin-related 15 S homeolog): implicated via orthology, IEA based on PCDH15 (Hsa)

Disease: Usher syndrome type 1D
An Usher syndrome type 1 that has material basis in homozygous or compound heterozygous mutation in the CDH23 gene on chromosome 10q22.
Identifier: DOID:0110831
Synonyms: USH1D; Usher syndrome, type ID
Parent terms: is a digenic disease; is a Usher syndrome type 1
